# SMN-Sm protein complex

Organism: Macaca mulatta
Source: Gene Ontology annotations
Aspect: cellular component
Evidence codes: IBA biological aspect of ancestor; IEA electronic annotation

A protein complex formed by the association of several methylated Sm proteins with the SMN complex; the latter contains the survival motor neuron (SMN) protein and at least eight additional integral components, including the Gemin2-8 and unrip proteins; additional proteins, including galectin-1 and galectin-3, are also found in the SMN-SM complex. The SMN-Sm complex is involved in spliceosomal snRNP assembly in the cytoplasm.

Genes annotated directly (3):
- SNRPG (small nuclear ribonucleoprotein polypeptide G): part of, IBA; IEA
- SNRPD3 (small nuclear ribonucleoprotein D3 polypeptide): part of, IBA
- SNRPD1 (small nuclear ribonucleoprotein D1 polypeptide): part of, IEA; IBA

Genes annotated directly: part of, IEA (10):
- GEMIN5 (gem nuclear organelle associated protein 5)
- GEMIN8 (gem nuclear organelle associated protein 8)
- GEMIN7 (gem nuclear organelle associated protein 7)
- GEMIN4 (gem nuclear organelle associated protein 4)
- SNRPB (small nuclear ribonucleoprotein polypeptides B and B1)
- DDX20 (DEAD-box helicase 20)
- GEMIN6 (gem nuclear organelle associated protein 6)
- STRAP (serine/threonine kinase receptor associated protein)
- SNRPD2 (small nuclear ribonucleoprotein D2 polypeptide)
- GEMIN2 (gem nuclear organelle associated protein 2)

Further genes annotated to more specific terms (3):
FMR1, LOC708538, SMN1

Identifier: GO:0034719
Parent terms: is a Sm-like protein family complex; part of cytoplasm
Child terms with annotated genes: SMN complex (10)
